Organism: Xenopus laevis
Source: Alliance of Genome Resources disease annotations
Evidence codes: IEA electronic annotation

Associated genes (11):
- ddrgk1.L (DDRGK domain containing 1 L homeolog): implicated via orthology, IEA based on DDRGK1 (Hsa)
- eri1.L (exoribonuclease 1 L homeolog): implicated via orthology, IEA based on ERI1 (Hsa)
- matn3.L (matrilin 3 L homeolog): implicated via orthology, IEA based on MATN3 (Hsa)
- matn3.S (matrilin 3 S homeolog): implicated via orthology, IEA based on MATN3 (Hsa)
- pisd.L (phosphatidylserine decarboxylase L homeolog): implicated via orthology, IEA based on PISD (Hsa)
- pisd.S (phosphatidylserine decarboxylase S homeolog): implicated via orthology, IEA based on PISD (Hsa)
- rpl13.L (ribosomal protein L13 L homeolog): implicated via orthology, IEA based on RPL13 (Hsa)
- rpl13.S (ribosomal protein L13 S homeolog): implicated via orthology, IEA based on RPL13 (Hsa)
- sik3.L (SIK family kinase 3 L homeolog): implicated via orthology, IEA based on SIK3 (Hsa)
- sik3.S (SIK family kinase 3 S homeolog): implicated via orthology, IEA based on SIK3 (Hsa)
- ufsp2.L (UFM1-specific peptidase 2 L homeolog): implicated via orthology, IEA based on UFSP2 (Hsa)

Further genes annotated to more specific terms (31):
b3galt6.L, b3galt6.S, bgn.L, bgn.S, ccn2.L, ccn2.S, col2a1.L, col2a1.S, ddr2.L, ddr2.S, ddr2l.S, dym.L, exoc6b.L, exoc6b.S, mims1.L, mims1.S, mmp13.S, nans.L, nans.S, papss2.L, papss2.S, pop1.L, rab33b.L, rab33b.S, slc13a1.L,
slc13a1.S, smarcal1.L, tonsl.L, tonsl.S, trpv4.L, trpv4.S

Disease: spondyloepimetaphyseal dysplasia
An osteochondrodysplasia that results in abnormalities of bone growth located in vertebral column, located in epiphysis, located in metaphysis.
Identifier: DOID:0080027
Synonyms: SPONDYLO-EPI-(META)-PHYSEAL DYSPLASIA
Parent terms: is a spinal disease; is a osteochondrodysplasia
Child terms with annotated genes: spondyloepimetaphyseal dysplasia, Pakistani type (2); spondyloepimetaphyseal dysplasia, Li-Shao-Li type (2); Schimke immuno-osseous dysplasia (1); hyposulfatemia with skeletal dysplasia (2); spondyloepimetaphyseal dysplasia with tracheal stenosis and ectodermal dysplasia (2); spondyloepimetaphyseal dysplasia, Strudwick type (2); spondyloepimetaphyseal dysplasia, Missouri type (1); spondyloepimetaphyseal dysplasia, Genevieve-type (2); anauxetic dysplasia (1); Dyggve-Melchior-Clausen disease (3); metatropic dysplasia (2); X-linked spondyloepimetaphyseal dysplasia (2); spondylometaepiphyseal dysplasia, short limb-hand type (3); spondyloepimetaphyseal dysplasia with joint laxity (4); spondyloepimetaphyseal dysplasia, Sponastrime type (2)
